Mycetoma
Homo sapiens, Enrichr library Rare Diseases AutoRIF ARCHS4 Predictions

Set type: genes associated with a disease
Resource: https://amp.pharm.mssm.edu/geneshot/

Genes (200):
ACSL1, ADA2, ADAM8, ADGRE2, ADORA2A, ALOX5, AMPD3, AOAH, AP5B1, APOBR, AQP9, ARAP1, ARHGAP27, ARHGAP30, ARRB2, BCL3, C1QA, C1QC, C3AR1, C5AR1, CASP5, CCR1, CCR5, CCRL2, CD14,
CD163, CD274, CD4, CD53, CD68, CEBPB, CHST15, CLEC4E, CREG1, CSF1R, CSF2RB, CTSS, CTSZ, CYBA, CYBB, CYP4F3, CYTH1, CYTH4, DHX58, DOCK2, DOK3, EFHD2, EHBP1L1, EHD1, ELF4,
ELL, EMILIN2, FCER1G, FCGR2B, FCGRT, FERMT3, FGR, FLVCR2, FMNL1, FTL, GBP2, GMIP, GPR132, GPR84, GPSM3, GRAMD1A, GRN, HCK, HCLS1, HELZ2, HK3, HLA-B, HLA-E, ICAM1, IFI30,
IFNGR2, IL10RA, IL17RA, IL1RN, IL6R, IRF1, IRF5, ITGAM, ITGAX, LAPTM5, LCP1, LCP2, LGALS9, LILRA6, LILRB1, LILRB2, LILRB3, LILRB4, LILRB5, LITAF, LRRC25, LSP1, LYN, MAN2B1, MGAT1,
MMP19, MMP9, MOB3C, MPEG1, MSC, MX2, MYO1F, MYO1G, MYO9B, NADK, NAMPT, NCF1, NCF1B, NCF1C, NCF2, NCF4, NCKAP1L, NFAM1, NFKB1, NFKB2, NFKBIE, NINJ1, NOD2, NPL, OASL,
OGFR, OSCAR, PARP10, PARP12, PFKFB3, PIK3AP1, PIK3R5, PILRA, PIM3, PLAUR, PLBD1, PLCB2, PLEKHO1, PLEKHO2, PPM1M, PPP1R18, PRKCD, PSAP, PTAFR, PTPN6, RAB7B, RASSF5, RELB, RHOG, RIN3,
RNF149, RNF19B, RPS6KA1, RXRA, SBNO2, SECTM1, SH3BP1, SIGLEC1, SIGLEC5, SIGLEC9, SIRPA, SLAMF7, SLC15A3, SLC2A6, SLC43A2, SMAP2, SOCS3, SOD2, SPI1, SQOR, SRC, STAB1, STAT5A, STAT6, STK40,
STX11, STXBP2, TAP1, TBXAS1, TCIRG1, THEMIS2, TICAM1, TLR2, TLR8, TMEM127, TNFAIP2, TNFRSF14, TNFRSF1B, TNIP1, TOM1, TRAF1, TRIM25, TYMP, TYROBP, UNC93B1, VASP, VAV1, VSIR, WAS, ZC3H12A
